Organism: Homo sapiens
Source: KEA3, The Kinase Library library
Content: substrates predicted from peptide-array kinase motifs

Predicted substrates (848):
ABT1, ACIN1, ACSL1, ACTN1, ACTN2, ACTN3, ADCY5, ADD3, ADGRA2, AEBP2, AHNAK, AHNAK2, AICDA, AIP, AJUBA, AKAP1, AKAP11, AKAP13, AKAP6, AKAP8L, AKR1C3, AKR7A2, AKT1, AKT2, AKT3,
ALDH18A1, ALKBH5, ALPK1, AMER2, AMOT, AMOTL1, AMOTL2, ANK1, ANK2, ANK3, ANKHD1, ANLN, ANXA11, ANXA2, ANXA6, AP2S1, AP4E1, APC, APEX2, AQP5, ARAP3, ARFGAP1, ARFGEF1, ARFGEF3, ARHGAP21,
ARHGAP29, ARHGAP30, ARHGAP32, ARHGAP39, ARHGAP9, ARHGDIA, ARHGDIB, ARHGEF10, ARHGEF16, ARHGEF18, ARHGEF2, ARID3A, ARL6IP6, ATP11C, ATP13A3, ATP2B1, ATP2B2, ATP2B4, ATP6V0A2, ATP8A1, AZI2, BAIAP2L1, BANP, BAP1, BAZ2A,
BCAS3, BCLAF3, BCR, BEND3, BIK, BIRC2, BLM, BLNK, BLVRA, BPTF, BRD2, BRIX1, BRSK1, BRSK2, BRWD1, BST2, BUB1B, C2CD4C, CA13, CABLES1, CABLES2, CAMK1D, CAMK2D, CAMKK2, CAMSAP3,
CAPN1, CARD11, CASP2, CBARP, CBFA2T2, CBL, CBLB, CBX3, CBX5, CCDC50, CCDC77, CCDC85A, CCM2L, CCNY, CCT3, CCT5, CD163L1, CD19, CD2BP2, CD79A, CDC23, CDC25A, CDC26, CDCA7, CDK11A,
CDK11B, CDK17, CDK18, CDK5RAP3, CDR2L, CEBPZ, CELSR1, CEMIP2, CENPF, CEP152, CEP164, CEP170, CEP170B, CEP250, CEP95, CEP97, CFTR, CGN, CHAMP1, CHD3, CHD4, CHGA, CHGB, CIRBP, CLASP2,
CLASRP, CLDN18, CLDN3, CLK2, CLP1, CLPTM1L, CLUH, CNKSR1, CNOT12, COBL, COL6A6, CORO2A, CRTC1, CRTC2, CRYBG3, CSNK1A1, CSRP3, CSTF2, CTDSPL2, CTF1, CTNND1, CTNND2, CTR9, CUX1, CWC27,
CXCR5, CXXC1, CYFIP1, DBN1, DCLRE1A, DCX, DDIT3, DDR1, DDX19A, DDX19B, DDX20, DDX39A, DDX41, DDX46, DDX50, DENND1B, DENND1C, DENND2B, DENND4B, DENND4C, DEPDC7, DES, DHX30, DHX36, DLC1,
DLG5, DNAJC21, DNAJC25, DNPH1, DOCK8, DOK1, DPF2, DPM1, DSN1, DSTN, DTL, DVL1, DVL2, DVL3, ECHDC1, ECM2, ECT2, EFNB3, EGFR, EHBP1, EIF3J, EIF4A1, ELFN2, ELOA, EML4,
EPB41L1, EPB41L3, EPHA5, EPHA7, EPHB1, EPHB2, EPHB3, EPHB4, EPS8, ERBB3, ERCC6, ERCC6L, ERF, ESCO2, ESPL1, ESR1, ESR2, ETV1, ETV5, EVI2B, EXPH5, EYA4, FADD, FADS1, FAM111B,
FAM117A, FAM117B, FAM120A, FAM124B, FAM171A1, FAM171B, FAM193A, FAM53C, FARP2, FAT1, FBXW7, FCHSD2, FGA, FGD5, FGD6, FGFR4, FHOD1, FLNA, FLT3, FOXA1, FOXA3, FRMD4A, FRMD4B, FRMD8, FRYL,
FUBP1, FUNDC1, GAB1, GAB2, GAK, GALE, GCH1, GIGYF1, GIGYF2, GJA5, GLI1, GLIS2, GNAI2, GOLGA3, GOLGA4, GORASP1, GORASP2, GP1BA, GPBP1, GPBP1L1, GPR15, GPRC5A, GPRIN3, GRAMD2B, GRAP2,
GRIN2A, GRK4, GSPT1, GTF2A2, GTF2E1, GTF2IRD1, GTF3C1, GZF1, HAUS6, HAUS7, HDAC4, HDAC6, HEATR6, HEBP2, HECTD1, HEPACAM, HIVEP2, HIVEP3, HJURP, HMBOX1, HMGCR, HMGCS1, HMOX1, HNRNPA0, HNRNPA1,
HNRNPA1L2, HNRNPA2B1, HNRNPA3, HNRNPH2, HNRNPK, HNRNPL, HNRNPM, HOXC10, HSF1, HSPB1, HYCC1, IFNAR2, IKZF1, IKZF2, IL16, ILDR2, IMPDH1, IMPDH2, INF2, ING3, INO80D, INPP5E, INPP5F, INSR, IQSEC1,
IQSEC2, IRF3, IRF4, IRF5, IRF6, IRS4, IRX4, ITPRID2, JADE3, JCAD, JMJD6, JPH1, JPT1, KALRN, KANK2, KAT7, KCNB2, KDF1, KIAA1671, KIDINS220, KIF11, KIF16B, KIF1B, KIF20B, KIF21A,
KIF26A, KIF2A, KIF7, KIR2DL4, KLC2, KLC4, KMT2A, KNL1, KRT6A, KRT6C, KRTCAP3, L1CAM, LAT2, LCAT, LCK, LCP1, LCP2, LEMD3, LIG3, LIMA1, LIN7B, LMNA, LONP1, LRRC1, LRRFIP1,
LSR, LTBP1, LZTS2, MACF1, MAGI3, MAP1A, MAP1B, MAP1S, MAP3K1, MAP3K20, MAP4K1, MAP7, MAP7D3, MAPK11, MAPK6, MAST1, MASTL, MATR3, MBD3, MBOAT7, MCM5, MCM7, MCMBP, MDP1, MECP2,
MEX3A, MEX3B, MGME1, MIA3, MICAL2, MIEF1, MINK1, MIS18BP1, MKI67, MLPH, MLX, MON1A, MOV10, MTCL1, MTM1, MTMR4, MTSS1, MTSS2, MUC1, MVB12A, MYBPC3, MYCBP2, MYCT1, MYH10, MYH6,
MYH7, MYO18A, MYOZ3, N4BP3, NADK2, NBEAL1, NCF1, NCOA5, NCOR2, NEB, NECTIN1, NEDD4, NEK1, NES, NEXN, NF1, NFATC1, NFATC4, NFKBIB, NHSL1, NIPBL, NKTR, NOC2L, NONO, NOP58,
NR1H4, NR2F6, NR3C1, NSF, NSFL1C, NUCB2, NUFIP2, NUMA1, NUP133, NUP153, NUP88, OBSCN, OPHN1, OSBPL3, OTUD4, PABIR2, PABPC1, PABPC4, PAIP2, PALLD, PALM3, PARD3B, PARN, PARP10, PARP4,
PARP8, PASK, PBRM1, PCDH1, PCDHB2, PCDHB5, PCNT, PDCL, PDE4D, PDHA1, PDHA2, PDIA3, PDLIM2, PDXDC1, PEAK1, PER1, PEX10, PFKFB2, PFKL, PGAM5, PGAP6, PGK1, PGK2, PGRMC1, PGRMC2,
PHF14, PHF2, PHF8, PHLDB2, PIK3C2B, PIKFYVE, PITPNM3, PKP3, PLCD1, PLCL1, PLK1, PLPBP, PLXNA2, PODXL2, POLR2A, PPFIBP2, PPM1K, PPP1R12B, PPP1R13L, PPP1R15B, PPP1R3G, PPP4R2, PRDM1, PREX1, PRKAB1,
PRKAG1, PRKCA, PRKCB, PRKCQ, PRKDC, PROSER2, PRP4K, PRPF4, PRPF8, PRPSAP2, PRRC2B, PRRT3, PRRT4, PRUNE2, PSD4, PSMD12, PTGER4, PTGES3, PTGFRN, PTPN3, PWWP2B, PXN, PYGB, PYGL, PYGM,
QTRT1, R3HDM1, RAB14, RABEP1, RABL3, RAD23A, RAD9A, RAI1, RALGAPA1, RALGPS2, RAMAC, RANBP2, RANGAP1, RAPGEF5, RAPGEF6, RASSF3, RB1, RBBP6, RBBP8, RBBP8NL, RBM14, RBM15, RBM15B, RBM17, RBM22,
RBM3, RBM6, RBMX, RBMXL1, RC3H2, RELCH, REPS1, REPS2, RFC1, RFTN1, RGCC, RGPD3, RGPD8, RGS10, RGS12, RHBDD1, RHBDF1, RIC8A, RIF1, RIMBP2, RIPOR2, RMDN3, RNF14, RNF213, ROBO4,
RORA, RP2, RPA1, RPA2, RPL13, RPL23, RPL28, RPL3, RPRD1B, RPRD2, RPS27L, RPS6KA1, RPS6KA2, RPS6KA4, RPS6KA5, RRAGC, RRM1, RRP1B, RSRC2, RTKN, SACK1H, SAMD4A, SAMD4B, SAV1, SBF1,
SCAPER, SCIMP, SCRIB, SDC1, SDCBP, SDCBP2, SEC16A, SEC23A, SEC23B, SEC63, SELENOF, SERINC1, SERPINF1, SERPINH1, SFPQ, SFXN4, SGK1, SGO1, SGO2, SH2D4A, SH3BP2, SH3RF3, SHF, SHROOM2, SHROOM3,
SHROOM4, SIPA1L2, SKIC2, SKIL, SLC12A1, SLC12A2, SLC12A3, SLC25A23, SLC33A1, SLC36A4, SLC38A10, SLC4A2, SLC7A2, SLC9A6, SMTNL2, SNAI1, SNAI2, SNX14, SNX16, SNX29, SORBS3, SPDL1, SPECC1, SPIRE1, SPTB,
SPTBN2, SQSTM1, SRFBP1, SRGAP3, SRRM2, SRSF10, SSH1, STARD13, STARD8, STAT1, STAU1, STRAP, STRN4, STX10, STX6, SUN2, SUPT5H, SVIL, SYBU, SYNE2, SYNJ2, SYNM, SYNPO, SYNRG, SYT7,
SYTL2, SYTL5, TACC1, TAF15, TAF7, TANC1, TARBP2, TARDBP, TASOR, TATDN2, TBC1D1, TBC1D24, TBC1D9, TBK1, TCF20, TCP1, TDP1, TDRD7, TEX2, TFEB, TFIP11, THSD1, TICRR, TJP1, TJP2,
TMCC3, TMEM131, TMEM209, TMEM237, TMEM51, TMEM74, TMOD3, TNPO1, TNRC6A, TNRC6B, TNS1, TNS2, TNS3, TOP2B, TP53, TPD52L1, TPH2, TPM4, TRAF2, TRAF4, TRIM27, TRIM29, TRIO, TRIP12, TRIP6,
TRMT9B, TRPA1, TRPM4, TRPM7, TSC1, TSPYL4, TSTD1, TTBK2, TTN, TUBG1, TUFM, TUSC2, TXLNA, TYRO3, UBE2O, UBE4B, UBL7, UBQLN4, UBR5, UFD1, ULK1, UNC119, UNC13B, UPF3B, USP19,
USP3, VAV3, VBP1, VCP, VPS11, VPS51, VTN, VWF, WASHC2A, WASHC2C, WBP4, WDR47, WDR48, WIPF2, WIZ, WNK3, WNK4, XIAP, XPNPEP1, XRCC1, XRCC6, YBX1, YEATS2, YJU2B, YLPM1,
YTHDF1, YY1, YY2, ZBTB21, ZBTB7B, ZC3H7A, ZC3HAV1, ZCCHC7, ZDBF2, ZDHHC5, ZEB2, ZFP42, ZFYVE28, ZHX3, ZKSCAN1, ZNF106, ZNF121, ZNF148, ZNF326, ZNF367, ZNF384, ZNF862, ZWILCH

Kinase: PDHK4
